Set: atrial septum development
Species: Homo sapiens
Database: Harmonizome dataset GO Biological Process Annotations 2025
Description: The progression of the atrial septum over time, from its initial formation to the mature structure. (Gene Ontology, GO_0003283)
Link: http://amigo.geneontology.org/amigo/term/GO:0003283
Set type: biological process
Association: gene-biological process associations from curated gene annotations
Measurement: association by literature curation

Genes (14):
- ANK2 (ankyrin 2)
- BMPR2 (bone morphogenetic protein receptor type 2)
- DAND5 (DAN domain BMP antagonist family member 5)
- GATA4 (GATA binding protein 4)
- GJA5 (gap junction protein alpha 5)
- HEY2 (hes related family bHLH transcription factor with YRPW motif 2)
- ISL1 (ISL LIM homeobox 1)
- MDM4 (MDM4 regulator of p53)
- NKX2-5 (NK2 homeobox 5)
- NOTCH2 (notch receptor 2)
- NPHP3 (nephrocystin 3)
- TBX20 (T-box transcription factor 20)
- TGFB2 (transforming growth factor beta 2)
- ZFPM1 (zinc finger protein, FOG family member 1)
